U2-type catalytic step 2 spliceosome
Xenopus tropicalis, Gene Ontology annotations

A spliceosomal complex that contains the U2, U5 and U6 snRNPs bound to a splicing intermediate in which the first catalytic cleavage of the 5' splice site has occurred. The precise subunit composition differs significantly from that of the catalytic step 1, or activated, spliceosome, and includes many proteins in addition to those found in the U2, U5 and U6 snRNPs.

Identifier: GO:0071007
Synonyms: major catalytic step 2 spliceosome
Parent terms: is a U2-type spliceosomal complex; is a catalytic step 2 spliceosome
Aspect: cellular component
Evidence codes: IBA biological aspect of ancestor; ISS sequence or structural similarity

Genes annotated directly (5):
- cwc15 (CWC15 spliceosome-associated protein): part of, ISS
- syf2 (SYF2 pre-mRNA splicing factor): part of, ISS
- bcas2 (breast carcinoma amplified sequence 2): part of, ISS
- xab2 (XPA binding protein 2): part of, IBA
- eftud2 (elongation factor Tu GTP binding domain containing 2): part of, IBA
